# protein localization to myelin sheath abaxonal region

Organism: Sus scrofa
Source: Gene Ontology annotations
Aspect: biological process
Evidence codes: IEA electronic annotation

Any process in which a protein is transported to, and/or maintained in, the abaxonal region of the myelin sheath. The abaxonal region is the region of the myelin sheath furthest from the axon.

Genes annotated directly (1):
- PALS1 (protein associated with LIN7 1, MAGUK p55 family member): involved in, IEA

Identifier: GO:0035750
Synonyms: protein localisation to myelin sheath abaxonal region
Parent terms: is a intracellular protein localization
